GO term: DNA replication initiation
Species: Dictyostelium discoideum
Database: Gene Ontology annotations
Description: The process in which DNA-dependent DNA replication is started; it begins when specific sequences, known as origins of replication, are recognized and bound by the origin recognition complex, followed by DNA unwinding.
Identifier: GO:0006270
Synonyms: DNA-dependent DNA replication initiation
Parent terms: is a DNA metabolic process; part of DNA-templated DNA replication
Child terms with annotated genes: cell cycle DNA replication initiation (4)
Aspect: biological process
Evidence codes: IBA biological aspect of ancestor; IEA electronic annotation; ISS sequence or structural similarity

Genes annotated directly (5):
- mcm7 (MCM family protein): involved in, IEA; IBA
- polA1 (DNA polymerase alpha catalytic subunit): acts upstream of or within, ISS
- cdc45 (cell division cycle protein 45): involved in, IEA; IBA
- orcD (origin recognition complex subunit 4): acts upstream of or within, ISS | involved in, ISS; IBA
- mcm5 (MCM family protein): involved in, IEA; IBA

Genes annotated directly: involved in, IBA (11):
DDB_G0293622, orcE, polA3, polA2, DDB_G0275983, orcF, cut5, gins3, orcA, orcB, orcC

Genes annotated directly: involved in, IEA (4):
mcm4, mcm3, mcm2, mcm6
